Therapeutic Target Database, clinical trial target

Drugs by highest clinical status
Phase 3: Coprexa (inhibitor)
Phase 2: Tempol (modulator); Superoxide dismutase (modulator); Midismase (modulator); Methoxyestradiol (inhibitor); ATN-224 (inhibitor); PC-SOD (modulator)
Phase 1/2: APN-201 (modulator)
Phase 1: EUK-189 (modulator)
Preclinical: AEOL-10150 (modulator)
Terminated: Pegorgotein (modulator); M-40401 (modulator); EUK-207 (modulator)
Investigative: EC-SOD (modulator); TDI-0079 (modulator); TDI-0060 (modulator); VLTS-582 (modulator); TDI-0107 (inhibitor); Acetate Ion (inhibitor)

Function: Destroys radicals which are normally produced within the cells and which are toxic to biological systems.
EC number: EC 1.15.1.1
Class: Superoxide dismutase/reductase
Synonyms: hSod1; Superoxide dismutase [Cu-Zn]; Superoxide dismutase 1; Superoxide dismutase
Gene: SOD1
Target: Superoxide dismutase Cu-Zn (SOD Cu-Zn)
